Organism: Homo sapiens
Source: ChEA3 tissue library, upper GI
Content: genes co-expressed with the factor in samples of this tissue

Co-expressed genes (300):
CHORDC2P, DNAJC19P1, RP11-820I16.2, AC073069.2, PABPC1P7, RP11-1281K21.1, RP11-241F15.7, PABPC1P8, KNOP1P4, PAPOLB, ZPR1P1, HMGB1P21, CMTM2, FMO6P, RPL21P132, PTMAP1, RP11-75L1.2, RPL9P18, SULT4A1, KLRC1, SEC14L1P1, RPL21P43, RPS4XP8, RP11-1415C14.4, RP13-395E19.4,
MARK2P4, DOCK10, INPP5J, CRTC1, RP11-329N22.2, ARHGEF7, TM6SF2, TBCC, CLP1, BUB3, CCDC61, GABRR3, RP13-198D9.4, PAFAH1B1, FAM20C, CTTNBP2, TNFRSF10C, RP11-261B23.2, GPRIN2, TMEM178A, AL121578.7, BRAFP1, CHRNB3, BICDL1, RP11-429P3.2,
PTCH1, SPTSSA, ZCCHC10, ADCYAP1, DLX1, RPL23AP52, CALCB, SRSF10P1, ADAM5, AGGF1, ABRA, SLC9A7, ANTKMT, FNDC5, FAM163A, HMGN1P10, RETREG2, PHOX2B, NUDT11, SPMIP11, PIP4P2, PTMA, HOXB3, KCNH2, RP11-163E9.1,
CARM1LP, PTPN5, TRDMT1, COX11, RPL9P25, LMBR1L, BOLA2B, ARL9, RPL21P11, CNTNAP3, ERMN, COL11A2, CPNE5, ZNF274, RP11-386I23.1, RP11-409K15.1, SCG3, HSPA6, ZNF528, BRPF3, SLC30A8, FTLP3, PRDX6, IGLON5, FPGT-TNNI3K,
ADA2, PPEF1, PABPC1L, CYP4F22, RP11-691N7.6, RAMP1, AC007969.5, ZPLD1, IDH2, RIMS1, BMS1P12, CILK1, PDPK1, SLIRP-OT1, TMC3, NXPH4, RB1CC1, DCTN4, KIDINS220, RP11-701I24.1, PJA1, EEF1DP3, GNB3, NACAD, PRR5-ARHGAP8,
ZMIZ1, C19orf84, DHRS13, IL3RA, PDE4B, IFI44, IPO13, OLFM1, ST3GAL3, CTD-2073O6.1, SHISA4, RGN, UBE2F, HEBP2, ZNF76, FAM74A4, CHRNA1, PARD6G, FTH1P10, RP1-181J22.1, APPBP2, RASAL3, ZNF433, ANAPC10, PGBD5,
CAMK2N1, ST8SIA3, ZNF860, CDK5RAP3, HRK, CLASP2, XPA, SRP19, NAA10, MEX3B, GPR153, PACC1, ZGLP1, SLC36A4, NRM, PRKAR2A, AC002310.17, CYP27A1, ASCL1, IGF2BP1, SEPTIN6, GP5, APOF, ARID3B, RP11-624L12.1,
EAPP, NOL4L, TMEM160, CTB-50L17.14, NDUFB11, ARHGAP33, UQCRHL, ZNF461, ZKSCAN1, PDHA1, ZNF697, RP11-77H9.1, RYR2, CNGB1, LEFTY1, CICP27, XKR6, ONECUT2, NPIPA5, GLRA1, SLC5A12, GDPD5, IZUMO2, FIG4, RP11-9J18.1,
ANKIB1, IL11, CHORDC1, RP11-235E17.2, FBXO7, PECR, ZNF654, RTN4, PEPD, CCR6, THSD7A, NXNL1, SEPTIN1, CALHM5, HEATR5A, CIBAR1P2, SCNM1, PLXNB3, RANBP10, NUP93, FBXL16, JARID2, IL10, SH3GL2, MTCO1P25,
PCID2, RP11-15H20.8, HECTD2, CLEC4M, PPP2R5B, SEPSECS, PRPH, DOLK, ZC3HC1, GPR162, GPHRA, RPS3AP49, SCARF2, TMTC4, FAM221B, CMKLR1, AC004076.7, BLVRA, GLIS1, UBA3, LIPT2, SERF1A, DRAXIN, SC5D, AP000687.1,
SRRM4, CNTNAP2, ZNF652, COX14, RPL21P75, ZNF836, KLHL13, ZNF605, VSTM2L, DPYSL4, TIA1, GNG4, SESTD1, TSSC4, HMGB3, AGAP7P, IARS2P1, NLRP1, CDK20, SMAD1, NECTIN3, PODXL2, FADS1, GALT, RP11-203F10.6,
AC024592.12, OPTN, PRMT6, RGS7BP, PFKFB3, TMEM116, ZNF625-ZNF20, FJX1, TCF4, POU5F1B, FNBP1, NAPB, CRELD2, RND2, INA, BEX1, FIBP, FBXO41, CLTRN, TMSB15B, NLRP3, TLR6, TTLL1, TNPO1, OPN3

Transcription factor: TBX21 (T-box transcription factor 21)
